Relations of Homo sapiens POLA2 in curated interaction databases, through Pathway Commons

POLA2 interacts with ACTC1 (BioGRID) [PMID 30890647]; AKTIP (IntAct/BioGRID) [PMID 16169070]; APP (BioGRID) [PMID 21832049]; ARPC5 (IntAct/BioGRID) [PMID 28514442, 33961781]; ASCC2 (IntAct/BioGRID) [PMID 16169070]; ATP5F1C (IntAct/BioGRID) [PMID 16169070]; BDH2 (BioGRID) [PMID 33961781]; BRD4 (BioGRID) [PMID 32416067]; BTF3 (BioGRID) [PMID 33961781]; C9orf78 (BioGRID) [PMID 35241646]; CAPN1 (IntAct/BioGRID) [PMID 26496610]; CASP6 (IntAct) [PMID 32814053]; CCAR2 (BioGRID) [PMID 35831314]; CCNA2 (BioGRID) [PMID 35831314]; CDK2 (BioGRID) [PMID 35831314]; CDK8 (IntAct/BioGRID) [PMID 29568061]; CHM (IntAct) [PMID 19615732]; CIAO1 (BioGRID) [PMID 23891004]; CPE (IntAct/BioGRID) [PMID 16169070]; CRELD1 (IntAct/BioGRID) [PMID 16169070]; CTNNA1 (BioGRID) [PMID 35831314]; CUL3 (BioGRID) [PMID 35563538]; CUL4A (BioGRID) [PMID 30945288]; CUL4B (BioGRID) [PMID 30945288]; DCP2 (BIND/IntAct/BioGRID) [PMID 15231747].
POLA2 interacts with DDX24 (IntAct/BioGRID) [PMID 16169070]; DHX34 (IntAct/BioGRID) [PMID 16169070]; DUSP16 (BioGRID) [PMID 33961781]; EIF4E (BioGRID) [PMID 35831314]; EIF4G1 (BioGRID) [PMID 35831314]; EIF6 (BioGRID) [PMID 16169070]; EPB41L1 (BioGRID) [PMID 22863883]; ERN1 (IntAct) [PMID 32814053]; EZH2 (IntAct/BioGRID) [PMID 16169070, 27634302]; FAM219A (IntAct/BioGRID) [PMID 16169070]; FGFR3 (IntAct/BioGRID) [PMID 16169070]; FKBP1A (IntAct) [PMID 32814053]; FRZB (IntAct/BioGRID) [PMID 21900206]; GNG8 (BioGRID) [PMID 33961781]; GOPC (BioGRID) [PMID 35831314]; H1-4 (BioGRID) [PMID 35831314]; H2BC10 (BioGRID) [PMID 34079125]; H2BC4 (BioGRID) [PMID 34079125]; H2BC6 (BioGRID) [PMID 34079125]; H2BC7 (BioGRID) [PMID 34079125]; H2BC8 (BioGRID) [PMID 34079125]; H3-3A (BioGRID) [PMID 36089195]; H3-3B (BioGRID) [PMID 36089195]; HDAC6 (IntAct/BioGRID) [PMID 21900206]; HELB (BioGRID) [PMID 12181327].
POLA2 interacts with HERC5 (BioGRID) [PMID 34147029]; HEXIM1 (BioGRID) [PMID 22863883]; HGH1 (IntAct/BioGRID) [PMID 16169070]; HSPA2 (IntAct) [PMID 32814053]; IGFBP3 (IntAct/BioGRID) [PMID 16169070]; IMMP1L (IntAct/BioGRID) [PMID 31617661]; ITGB3BP (IntAct) [PMID 16169070]; KCNE3 (IntAct/BioGRID) [PMID 21900206]; KLF6 (IntAct/BioGRID) [PMID 16169070]; LAMP2 (IntAct) [PMID 32814053]; LGALS7 (IntAct/BioGRID) [PMID 28514442, 33961781]; LGALS7B (IntAct/BioGRID) [PMID 28514442, 33961781]; LIG1 (BioGRID) [PMID 35831314]; LIMA1 (BioGRID) [PMID 35831314]; LIPH (IntAct/BioGRID) [PMID 28514442, 33961781]; LMNB2 (BioGRID) [PMID 33961781]; LRPAP1 (IntAct/BioGRID) [PMID 16169070]; LRRC27 (IntAct/BioGRID) [PMID 28514442, 33961781]; MAD2L1 (BioGRID) [PMID 33961781]; MAGEA3 (BioGRID) [PMID 33961781]; MAPT (IntAct) [PMID 26269332]; MCM5 (BioGRID) [PMID 33961781]; MFHAS1 (IntAct/BioGRID) [PMID 29513927]; MMS19 (BioGRID) [PMID 22678362]; MPZL1 (IntAct/BioGRID) [PMID 28514442].
POLA2 interacts with NCKAP1 (BioGRID) [PMID 35831314]; NPAS1 (BioGRID) [PMID 33961781]; NR4A1 (IntAct/BioGRID) [PMID 21900206]; NUP210P1 (BioGRID) [PMID 33961781]; PARP1 (BioGRID) [PMID 9518481]; PCNA (BioGRID) [PMID 35831314]; PDCD4 (BioGRID) [PMID 35831314]; PIP4K2C (BioGRID) [PMID 35831314]; PLEKHA4 (BioGRID) [PMID 31091453]; POLA1 (IntAct/BioGRID) [PMID 8223465, 12138179, 22863883, 22939629, 26344197, 35831314]; POLD1 (BioGRID) [PMID 35831314]; POLD2 (BioGRID) [PMID 26344197, 35831314]; POLD3 (BioGRID) [PMID 35831314]; POLE (BioGRID) [PMID 35831314]; POLE3 (BioGRID) [PMID 35831314]; POP7 (BioGRID) [PMID 22863883]; POU5F1 (BioGRID) [PMID 26687479]; PPFIA1 (BioGRID) [PMID 35831314]; PRIM1 (IntAct/BioGRID) [PMID 12138179, 22939629, 26344197, 28514442, 33961781, 35831314]; PRIM2 (IntAct/BioGRID) [PMID 12138179, 22863883, 22939629, 28757209, 35831314]; PRKN (BioGRID) [PMID 35256949, 35509820]; PRPF38A (IntAct/BioGRID) [PMID 16169070]; PRPF40A (IntAct) [PMID 32814053]; PSMC1 (BioGRID) [PMID 35831314]; PSMC2 (BioGRID) [PMID 35831314].
POLA2 interacts with PURA (BioGRID) [PMID 35831314]; RAC1 (IntAct/BioGRID) [PMID 28514442, 33961781]; RAE1 (BioGRID) [PMID 19615732, 26186194]; RAN (IntAct) [PMID 32814053]; RBM23 (BioGRID) [PMID 16169070]; REPIN1 (BioGRID) [PMID 22863883]; RFC1 (BioGRID) [PMID 35831314]; RFC4 (BioGRID) [PMID 35831314]; RFC5 (BioGRID) [PMID 35831314]; RFPL2 (BioGRID) [PMID 33961781]; RNH1 (BioGRID) [PMID 35831314]; RPA1 (BioGRID) [PMID 35831314]; SARS1 (IntAct) [PMID 32814053]; SCYL1 (BioGRID) [PMID 26344197]; SETDB1 (IntAct/BioGRID) [PMID 16169070]; SH3GLB1 (IntAct) [PMID 32814053]; SNU13 (IntAct/BioGRID) [PMID 16169070]; SNX21 (IntAct/BioGRID) [PMID 28514442, 33961781]; SNX27 (BioGRID) [PMID 34315543]; SSH3 (IntAct/BioGRID) [PMID 28514442]; SSRP1 (BioGRID) [PMID 35271311]; STIP1 (IntAct) [PMID 32814053]; STK40 (IntAct/BioGRID) [PMID 16169070]; STN1 (IntAct/BioGRID) [PMID 28514442, 33961781]; TAF1 (BIND) [PMID 12808131].
POLA2 interacts with TAX1BP1 (BioGRID) [PMID 33545068]; TERF2IP (BioGRID) [PMID 34079125]; TIPARP (BioGRID) [PMID 35439318]; TKT (IntAct/BioGRID) [PMID 28514442, 33961781]; TOP1 (BioGRID) [PMID 35831314]; TOP2A (BioGRID) [PMID 35831314]; TRIM67 (BioGRID) [PMID 36215168]; TULP2 (IntAct/BioGRID) [PMID 28514442, 33961781]; UBE2O (BioGRID) [PMID 22863883]; ULK2 (IntAct/BioGRID) [PMID 16169070]; VIRMA (BioGRID) [PMID 29507755]; WASF2 (BioGRID) [PMID 35831314]; XPNPEP1 (IntAct/BioGRID) [PMID 16169070]; XPO1 (BioGRID) [PMID 26673895]; YWHAH (BioGRID) [PMID 35831314]; ZBBX (IntAct/BioGRID) [PMID 28514442, 33961781]; ZRANB1 (BioGRID) [PMID 35944360].
POLA2 is affected by tetra-mu3-sulfido-tetrairon (IntAct) [PMID 12806117, 14681455, 26975377].
POLA2 is in a complex with CCNA2 (CORUM) [PMID 12006500]; CDK2 (CORUM) [PMID 12006500]; LIG1 (CORUM) [PMID 9563011]; PCNA (CORUM) [PMID 9114436, 9279361, 9563011, 11968016]; POLA1 (IntAct/CORUM) [PMID 9114436, 9279361, 9563011, 11968016, 12006500, 12220650 and 3 more]; POLD1 (CORUM) [PMID 9114436, 9279361, 9563011, 11968016]; POLD2 (CORUM) [PMID 9114436, 9279361, 9563011, 11968016]; POLD3 (CORUM) [PMID 9114436, 9279361, 9563011, 11968016]; POLD4 (CORUM) [PMID 9114436, 9279361, 9563011, 11968016]; POLE (CORUM) [PMID 9114436, 9563011, 11968016]; POLE2 (CORUM) [PMID 9114436, 9563011, 11968016]; POLE3 (CORUM) [PMID 9114436, 9563011, 11968016]; POLE4 (CORUM) [PMID 9114436, 9563011, 11968016]; PRIM1 (IntAct/CORUM) [PMID 9114436, 9279361, 9563011, 11968016, 12220650, 12806117 and 2 more]; PRIM2 (IntAct/CORUM) [PMID 9114436, 9279361, 9563011, 11968016, 12220650, 12806117 and 2 more]; RFC1 (CORUM) [PMID 9114436, 9279361, 9563011, 11968016, 12006500]; RFC2 (CORUM) [PMID 12006500]; RFC3 (CORUM) [PMID 12006500]; RFC4 (CORUM) [PMID 12006500]; RFC5 (CORUM) [PMID 12006500]; RPA1 (CORUM) [PMID 9114436, 9279361, 11968016]; TOP1 (CORUM) [PMID 9114436, 9279361, 11968016]; TOP2A (CORUM) [PMID 9114436, 9279361, 11968016].